Organism: Macaca mulatta
Source: Gene Ontology annotations
Aspect: biological process
Evidence codes: IEA electronic annotation

Genes annotated directly (2):
- FAP (fibroblast activation protein alpha): involved in, IEA
- ITGB1 (integrin subunit beta 1): involved in, IEA

Further genes annotated to more specific terms (2):
- CST3 (cystatin C)
- VSIR (V-set immunoregulatory receptor)

GO term: regulation of collagen catabolic process
Any process that modulates the rate, frequency or extent of collagen catabolism. Collagen catabolism is the proteolytic chemical reactions and pathways resulting in the breakdown of collagen in the extracellular matrix.
Identifier: GO:0010710
Synonyms: regulation of collagen breakdown; regulation of collagen catabolism; regulation of collagen degradation
Parent terms: is a regulation of catabolic process; is a regulation of collagen metabolic process
Regulates: regulates collagen catabolic process
Child terms with annotated genes: negative regulation of collagen catabolic process (1); positive regulation of collagen catabolic process (1)
